Organism: Danio rerio
Source: Alliance of Genome Resources curated wild-type expression
Aspect: zebrafish anatomy

Genes expressed here (3):
- kiss1ra (KISS1 receptor a): (Adult, immunohistochemistry) PMID:31471710
- pomcb (proopiomelanocortin b): (Adult, RNA in situ) PMID:31471710
- pomca (proopiomelanocortin a): (Larval:Day 5, RNA in situ) PMID:12606280; (Larval:Protruding-mouth, RNA in situ) PMID:25489906; 1 more

Structure: melanocyte stimulating hormone secreting cell
A cell of the intermediate pituitary that produces melanocyte stimulating hormone.
Identifier: ZFA:0009205
Synonyms: melanotrope; melanotroph
Parent terms: is a anatomical entity; is a peptide hormone secreting cell; part of pars intermedia
